Organism: Homo sapiens
Source: DSigDB
Evidence: ChEMBL activity

Targets (4):
- ALDH1A1 (aldehyde dehydrogenase 1 family member A1): Potency 11220.2 nM
- CYP1A2 (cytochrome P450 family 1 subfamily A member 2): AC50 15848.9 nM
- CYP2C19 (cytochrome P450 family 2 subfamily C member 19): AC50 1258.93 nM; Potency 1258.9 nM
- CYP2C9 (cytochrome P450 family 2 subfamily C member 9): AC50 5011.87 nM; Potency 5011.9 nM

Compound: Ro 19-4603
